Organism: Homo sapiens
Source: ChEA3 tissue library, all tissues
Content: genes co-expressed with the factor in samples of this tissue

Co-expressed genes (300):
CTD-2643K12.1 ETNK1 TRMT112P3 RO60 GEMIN2 RP11-744K17.3 TBL1XR1 ZNF286A AEBP2 SLC30A7 CSNK1A1 ENAH SAR1A ADGRV1 MARCKS PPP1R21 BAG4 FOXN2 MAPK1IP1L SRSF6 ZBTB6 PPP1CB TMEM33 HNRNPH1 MORF4L1
TSN TAF1B RAB18 LIX1 SRSF3 PSMD12P1 FAM171B MTCYBP7 THUMPD1 DCX PAFAH1B2 RAP2C DNA2 DCLRE1C INO80D CCND2 ZNF124 TRA2A PHACTR2 PTBP2 CBR4 UBA6 MMS22L CTD-2554C21.2 PPIP5K2
CAPZA1 GDAP2 SRGAP2C C6orf62 EIF3E SERINC5 TMEM41B RGPD5 ZNF85 FDPSP5 DCUN1D4 ALG10B NAA15 STRN3 RAD21 ARID2 MKLN1 ALG1L12P TSPYL1 RBBP4 CACUL1 EIF4E SBNO1 CHORDC1 SEPHS1P6
PPP6R3 NUP155 RMI1 UBE4A VTA1 DUX4L18 CYCSP35 SRSF10 FERRY3 FAM76A TASOR RP11-1212A22.4 TMEM263 C18orf54 C21orf91 CTR9 PJA2 PUM2 PPP2R5E DPYSL2 PGM3 IGDCC4 NHP2P1 SLX4IP TLK1
TP53BP1 CALM2 FOXG1 SOX11 TMTC3 ZNF721 SMC5 PHF6 DSN1 TAF2 DCP2 ACVR2B CPLANE1 CTD-2301A4.3 UBE2G1 WNK3 ZNF451 SLC39A10 POLI RP3-391O22.1 LIN7C ADNP C1orf174 WTAP RIF1
FAM161A REV3L RAP1GDS1 DICER1 ARF6 ZFX RANBP17 AC110615.1 TIA1 ZNF813 SKIDA1 RDX TOR1AIP2 CENPE DNAJC16 TRIM59 ARRDC3 DTL RP11-568K15.1 ZNF146 UBBP3 CNOT9 LCLAT1 RSPRY1 SAMD8
AL365202.1 SMARCAD1 SLC22A25 SRGAP2B SDCBP RLF ANKRD10 USP3 RGPD6 EPHA4 GPBP1 MIER1 PDS5B ZNF326 JKAMP CXADR NFIA ANP32E CCDC138 ACVR2A LSM12 XRRA1 CBX5 ATRX PABPC5
LCOR CASP2 COPS8 MIR1915HG RNF217 PCDHB11 NPIPA8 NKX2-2 IER3IP1 MAP1B ARFIP1 TULP4 GPR22 SKA2 POGZ ZNF675 ST8SIA1 ANKRD40 CDCA4P4 RP11-1017G21.3 RP4-635E18.9 CHD7 PPP2R5C FBXO3 BARD1
SNRPGP10 NHLRC2 RCHY1 TMEM209 PTPN13 NAP1L1 CCNG1 RAB21 ELOVL6 ZNF644 CDC42BPA NAPG DNAJC3 OCLN EIF2S3 AC092881.1 MARCHF6 ATAD1 EAF1 SUGT1 RP11-611O2.3 THAP5 HAPSTR1 ATAD2B USP37
DCUN1D1 DLD FER SEC22B LMO1 PCM1 RP11-551L14.4 AC011043.1 QSER1 SLC6A20 PRPF40A SRSF12 N4BP2L2 CAND1 SGPL1 SRGAP2 RFX2 HECA EFNA5 HLTF CHP1 CTC-359D24.3 DDAH1 BCLAF1 JAKMIP2
FAM86JP MDM4 SGCB MLLT10 ZNF280B RP11-508N12.3 AASDHPPT TMEM106B KLHL28 ZNF286B SEPTIN7 MGA STAU2 DHX36 ZFP62 OXCT1 RGSL1 REV1 MAP3K9 FRYL CDC7 SLC39A9 UBE2B PHIP SRP9
SPDYA TET1 TMEM126B PDK1 AURKA PAICSP4 BNIP2 DIXDC1 TGFBR1 MCOLN3 NUP35 PTEN ZNF37BP RP11-109N23.5 DNAJB14 TRAPPC2 SYNE2 RPL17P40 FNIP1 PKDREJ N4BP2 UFM1 CEP95 TRIP11 PRPF39

Transcription factor: ZNF518B (zinc finger protein 518B)
